Disease: esophageal cancer
Species: Xenopus laevis
Database: Alliance of Genome Resources disease annotations
Description: A gastrointestinal system cancer that is located in the esophagus.
Identifier: DOID:5041
Synonyms: esophagus cancer; malignant tumor of esophagus
Parent terms: is a gastrointestinal system cancer; is a Esophageal Neoplasms
Child terms with annotated genes: palmoplantar keratoderma-esophageal carcinoma syndrome (2); esophageal carcinoma (193)
Evidence codes: IEA electronic annotation

Associated genes (29):
- akt1.L (AKT serine/threonine kinase 1 L homeolog): marker via orthology, IEA based on AKT1 (Hsa)
- akt1.S (AKT serine/threonine kinase 1 S homeolog): marker via orthology, IEA based on AKT1 (Hsa)
- bhlhe41.L (basic helix-loop-helix family member e41 L homeolog): marker via orthology, IEA based on BHLHE41 (Hsa)
- bhlhe41.S (basic helix-loop-helix family member e41 S homeolog): marker via orthology, IEA based on BHLHE41 (Hsa)
- cyp1a1.L (cytochrome P450 family 1 subfamily A member 1 L homeolog): implicated via orthology, IEA based on CYP1A1 (Hsa)
- cyp1a1.S (cytochrome P450 family 1 subfamily A member 1 S homeolog): implicated via orthology, IEA based on CYP1A1 (Hsa)
- cyp24a1.L (cytochrome P450 family 24 subfamily A member 1 L homeolog): marker via orthology, IEA based on CYP24A1 (Hsa)
- cyp24a1.S (cytochrome P450 family 24 subfamily A member 1 S homeolog): marker via orthology, IEA based on CYP24A1 (Hsa)
- fgf2.L (fibroblast growth factor 2 L homeolog): marker via orthology, IEA based on FGF2 (Hsa)
- fgf2.S (fibroblast growth factor 2 S homeolog): marker via orthology, IEA based on FGF2 (Hsa)
- gpx3.L (glutathione peroxidase 3 L homeolog): implicated via orthology, IEA based on GPX3 (Hsa)
- gpx3.S (glutathione peroxidase 3 S homeolog): implicated via orthology, IEA based on GPX3 (Hsa)
- gstm1.S (glutathione S-transferase mu 1 S homeolog): implicated via orthology, IEA based on GSTM1 (Hsa)
- gstt1.L (glutathione S-transferase theta 1 L homeolog): implicated via orthology, IEA based on GSTT1 (Hsa)
- il10.L (interleukin 10 L homeolog): marker via orthology, IEA based on IL10 (Hsa)
- il10.S (interleukin 10 S homeolog): marker via orthology, IEA based on IL10 (Hsa)
- il1b.L (interleukin 1 beta L homeolog): marker via orthology, IEA based on IL1B (Hsa)
- il1b.S (interleukin 1 beta S homeolog): marker via orthology, IEA based on IL1B (Hsa)
- il1r2.L (interleukin 1 receptor type 2 L homeolog): implicated via orthology, IEA based on IL1R2 (Hsa)
- lzts1.L (leucine zipper, putative tumor suppressor 1 L homeolog): implicated via orthology, IEA based on LZTS1 (Hsa)
- lzts1.S (leucine zipper, putative tumor suppressor 1 S homeolog): implicated via orthology, IEA based on LZTS1 (Hsa)
- myd88.L (myeloid differentiation primary response 88 L homeolog): marker via orthology, IEA based on MYD88 (Hsa)
- myd88.S (myeloid differentiation primary response 88 S homeolog): marker via orthology, IEA based on MYD88 (Hsa)
- pik3ca.L (phosphatidylinositol-4,5-bisphosphate 3-kinase catalytic subunit alpha L homeolog): marker via orthology, IEA based on PIK3CA (Hsa)
- pik3ca.S (phosphatidylinositol-4,5-bisphosphate 3-kinase catalytic subunit alpha S homeolog): marker via orthology, IEA based on PIK3CA (Hsa)
- pten.L (phosphatase and tensin homolog L homeolog): implicated via orthology, IEA based on PTEN (Hsa)
- pten.S (phosphatase and tensin homolog S homeolog): implicated via orthology, IEA based on PTEN (Hsa)
- xrcc1.L (X-ray repair complementing defective repair in Chinese hamster cells 1 L homeolog): implicated via orthology, IEA based on XRCC1 (Hsa)
- xrcc1.S (X-ray repair complementing defective repair in Chinese hamster cells 1 S homeolog): implicated via orthology, IEA based on XRCC1 (Hsa)

Further genes annotated to more specific terms (181):
abl1.L, abl1.S, acod1.L, acod1.S, arid1a.L, arid1a.S, atm.L, axin1.L, axin1.S, azin1.L, azin1.S, bcl2.L, bcl2.S, becn1.L, bmi1.L, bmi1.S, bmp6.L, bmp6.S, brca1.L, brca2.L, ca12.L, calr.L, calr.S, casp8.L, cbx8.L,
cbx8.S, cdc5l.L, cdc5l.S, cdkn2b.L, cdkn2b.S, chrna5.L, chrna5.S, chrna7.L, chrna7.S, chrnb4.L, chrnb4.S, clptm1l.S, col14a1.L, col14a1.S, ctsb.L, ctsb.S, cxcl8a.L, cxcl8a.S, cxcr4.L, cxcr4.S, cyp19a1.L, cyp26a1.L, cyp26a1.S, dab2ip.L, dab2ip.S,
dcc.L, dcc.S, dpp4.L, dpp4.S, efnb2.L, efnb2.S, egfr.L, egfr.S, ehmt1.L, ehmt1.S, ehmt2.L, emx2.L, emx2.S, epb41l3.L, ephb4.L, ephb4.S, erbb4.L, erbb4.S, ercc1.L, ezh2.L, ezh2.S, fanca.L, fap.L, fas.S, fat1.L,
fat1.S, fes.L, fes.S, fgfr4.L, fgfr4.S, foxa1.L, foxa1.S, foxp1.L, foxp1.S, fubp1.L, fubp1.S, gpx7.L, gpx7.S, grb7.L, grb7.S, gstp1.L, hoxb7.L, hoxb7.S, htra1.L, htra1.S, idh2.L, idh2.S, jak2.L, jak2.S, junb.L,
junb.S, kat2b.L, kat2b.S, kdm4c.L, kdm4c.S, kdm5b.L, kdm5b.S, kdm6a.L, kdm6a.S, kdr.L, kdr.S, kmt2c.L, kmt2c.S, kmt2d.L, kmt2d.S, map3k1.L, map3k1.S, mbd4.L, mgmt.L, mgmt.S, mlh1.S, mmp1.L, mmp1.S, mmp14.L, mmp14.S,
mmp2.S, mmp3.L, mmp9.2.L, mmp9.2.S, mmp9.S, msh2.L, nos3.L, pagr1.L, pagr1.S, pbx3.L, pbx3.S, ptch1.L, ptch1.S, ptgs2.L, ptgs2.S, ptprt.L, ptprt.S, rhbdf2.L, rhbdf2.S, rictor.L, rictor.S, runx1.L, runx1.S, runx2.L, runx2.S,
runx3.L, runx3.S, setd5.L, setd5.S, slc16a10.L, slc16a10.S, slc1a5.L, slc1a5.S, slc7a5.L, slc7a5.S, socs1.L, socs1.S, spen.L, spen.S, stat3.L, sult1a1.S, tap2.L, tert.L, tet2.L, tet2.S, tet3.L, tet3.S, tgfbr2.L, tgfbr2.S, tp53.L,
tp53.S, vdr.L, vdr.S, wrap53.L, xpo1.L, xpo1.S
